# PMC9538974-JCB 202111137 TableS3.xlsx-AD16 EX527 Up Genes GO BP-Unnamed 81

Organism: Homo sapiens
Source: Enrichr library Rummagene signatures
Set type: gene sets mined from supplementary tables of open-access papers
Resource: https://rummagene.com/

Labelled up (20):
- ACACA (acetyl-CoA carboxylase alpha)
- ATP8B1 (ATPase phospholipid transporting 8B1)
- AUTS2 (activator of transcription and developmental regulator AUTS2)
- BACE1 (beta-secretase 1)
- C3 (complement C3)
- CAD (carbamoyl-phosphate synthetase 2, aspartate transcarbamylase, and dihydroorotase)
- DSP (desmoplakin)
- EMP2 (epithelial membrane protein 2)
- IRAK1 (interleukin 1 receptor associated kinase 1)
- KIF5C (kinesin family member 5C)
- LAMB2 (laminin subunit beta 2)
- MYLK (myosin light chain kinase)
- PIP5K1C (phosphatidylinositol-4-phosphate 5-kinase type 1 gamma)
- PLA2G12A (phospholipase A2 group XIIA)
- RANBP9 (RAN binding protein 9)
- RAP2B (RAP2B, member of RAS oncogene family)
- SASH1 (SAM and SH3 domain containing 1)
- SDC4 (syndecan 4)
- TRIB3 (tribbles pseudokinase 3)
- TRIO (trio Rho guanine nucleotide exchange factor)

Study: PMC9538974
